PFOCR Pathway Figure Associations 2023
Organism: Homo sapiens
Source: Harmonizome

BAD, EGFR, MDM2, MTOR, PDK1, PTEN (PMC3116122__F1; PI3K pathway activates different processes that regulate proliferation, apoptosis and migration (Pathway Figure Optical Character Recognition, ))
ATG13, BAD, MTOR, UVRAG (PMC3180107__F2; Molecular mechanism of autophagy and its role in cell death and survival (Pathway Figure Optical Character Recognition, ))
GRB2, JAK2, SOCS3, STAT3, TSC1, TSC2 (PMC3085544__F1; Intracellular signaling by the leptin (LepRb - cyan) and insulin receptor (magenta) (Pathway Figure Optical Character Recognition, ))
PC, PGP, PSD (PMC2685579__F1; Synthetic pathways for polar lipids (Pathway Figure Optical Character Recognition, ))
CDK2, CDK4, MDM2 (PMC187486__F8; Effects of Cdk4 disruption on the pathways controlling senescence and transformation (Pathway Figure Optical Character Recognition, ))
APC, GSK3B, LRP5, LRP6 (PMC3140140__F1; Variation in the suppressive abilities of Wnt antagonists with respect to canonical and non-canonical Wnt signaling pathways (Pathway Figure Optical Character Recognition, ))
ARC, MAP1B, PSD (PMC2802426__F1; Molecular mechanisms that regulate ionotropic glutamate receptor distribution during hippocampal mGluR-LTD induction and expression (Pathway Figure Optical Character Recognition, ))
CUL2, HTRA2, SDC1, SDC2, SDC3 (PMC2626169__F1; A simplified view of the sex-determination pathway in XX animals (A) and XO animals (B) (Pathway Figure Optical Character Recognition, ))
FBP1, MDH2, PCK1 (PMC2515871__F2; Roles of cis- and trans-Changes in the Regulatory Evolution of Genes in the Gluconeogenic Pathway in Yeast (Pathway Figure Optical Character Recognition, ))
CAT, DGAT1, TG (PMC1866250__F7; Upregulation of myocellular DGAT1 augments triglyceride synthesis in skeletal muscle and protects against fat-induced insulin resistance (Pathway Figure Optical Character Recognition, ))
CDK5, DISC1, DIXDC1, GSK3B, NDEL1 (PMC2938013__F9; Dixdc1 is a critical regulator of DISC1 and embryonic cortical development (Pathway Figure Optical Character Recognition, ))
CA1, MTOR, UQCRB, VHL (PMC2919149__F7; Targeting HIF activation pathway for cancer therapy (Pathway Figure Optical Character Recognition, ))
CD14, MEIS1, PBX1, SP1, TLR4 (PMC3096494__F1; Regulation of Interleukin-10 Gene Expression in Macrophages Engulfing Apoptotic Cells (Pathway Figure Optical Character Recognition, ))
CRAT, CRP, FAP, IGH, PTS (PMC2858440__F5; Four flux sensors of the in silico cell (Pathway Figure Optical Character Recognition, ))
GRB2, IGF1R, PIK3CA, PTEN, TSC1, TSC2 (PMC3233287__F2; Illustration of main mechanisms of trastuzumab resistance (in red) and targeted agents to circumvent resistance (in blue) (Pathway Figure Optical Character Recognition, ))
CD63, FYN, GAB2, LYN, PDK1, SYK (PMC2213034__F8; Our model for the mechanism of anti-CD63 inhibition (Pathway Figure Optical Character Recognition, ))
CCL2, CCR2, CXCL1, CXCR2, HDAC2, SLPI (PMC2723817__F1; Targeting lung inflammation: novel therapies for the treatment of COPD (Pathway Figure Optical Character Recognition, ))
ADA, CPD, EDA (PMC3219972__F3; Effect of carbon exchange and reversibility constraints (Pathway Figure Optical Character Recognition, ))
CD40, CRADD, FAS, FASLG (PMC2898064__F10; Views of predicted functional interactions (Pathway Figure Optical Character Recognition, ))
CSF2RA, DES, ENSA, FOXP2 (PMC2859933__F9; Evidence for Alteration of Gene Regulatory Networks through MicroRNAs of the HIV-Infected Brain: Novel Analysis of Retrospective Cases (Pathway Figure Optical Character Recognition, ))
MTOR, POLI, RRN3 (PMC2715810__F7; Model of PERK pathway controlling rRNA transcription and translation in comparison to mTOR (Pathway Figure Optical Character Recognition, ))
CDK4, CDK6, DLG1, POLB, RANBP1, SRF (PMC3131208__F2; Cellular targets of the Tax viral oncoprotein (Pathway Figure Optical Character Recognition, ))
ATM, ATR, IL6 (PMC3118351__F10; Pathways by which BrdU impairs epithelial repair and induces persistent inflammation in the chronic NA injury model (Pathway Figure Optical Character Recognition, ))
APP, GLA, IDE (PMC3010690__F2; Zinc metalloprotease activity in APP processing (Pathway Figure Optical Character Recognition, ))
BCAM, CD36, CD44, CD47, VCAM1 (PMC3237253__F3; Adhesion of sickle red blood cells to the endothelium and cell activation (Pathway Figure Optical Character Recognition, ))
EBF1, EBF2, ERF (PMC2634369__F1; Ethylene signaling and salt stress response (Pathway Figure Optical Character Recognition, ))
BAD, BAX, BID, DIABLO (PMC1774275__F2; Intrinsic, or mitochondrial, pathway (after Danial and Korsmeyer) (Pathway Figure Optical Character Recognition, ))
CA4, HRC, ORAI1, STIM1 (PMC3039927__F1; Organellar Ca2+ buffering and intracellular Ca2+ dynamics (Pathway Figure Optical Character Recognition, ))
APC, GSK3B, PTEN, RHEB, STAT3, TSC2 (PMC3178431__F6; p63 signaling in cancer cells (Pathway Figure Optical Character Recognition, ))
BAX, BID, DIABLO, FADD (PMC2195865__F1; Extrinsic and intrinsic cell death signaling pathways (Pathway Figure Optical Character Recognition, ))
